Organism: Homo sapiens
Source: DisGeNET, all sources
Class: Disease or Syndrome

Score 0.3 or more (11):
AGT, APOE, FASLG, GSTP1, HMOX1, PLAU, PODXL, CCL2, TP53, CD163, MRAS

Disease: External Carotid Artery Diseases
UMLS: C0600178
